Organism: Rattus norvegicus
Source: Rat Genome Database, Mammalian Phenotype annotations

Genes whose perturbation gives this phenotype (2):
- Bace1 (beta-secretase 1): PMID:28281673
- Cyfip1 (cytoplasmic FMR1 interacting protein 1): PMID:31371763

Phenotype: decreased myelin sheath thickness
decrease in the depth of the insulating envelope that surrounds nerve fibers or axons
Identifier: MP:0011731
Synonyms: reduced myelin sheath thickness
Parent terms: is a abnormal myelin sheath morphology
